Tet (Ten-Eleven Translocation (TET) family protein)
Drosophila melanogaster, ChIP-Atlas target genes

Method: ChIP-seq peaks within 1 kb of the transcription start site, averaged over public experiments; at most 1,000 genes are listed

Genes ranked by mean peak score (1000):
ORY, CG43711, Eip74EF, CG12290, mura, CG13917, psq, CG14505, ttk, Glyp, elB, Traf4, 18w, unc-5, Polr1D, Tlk, Cad86C, CG31522, CG1146, noc, CG3349, Pde8, dati, CG30089, fz,
shot, CG6424, CG46315, ush, msi, grp, bab2, apt, rib, pdm3, ap, E23, CG31038, Indy, Tet, jim, lola, dve, CG3961, Atpalpha, Hsp70Ba, trh, ptc, Kdm2, CG4496,
Rtnl1, fz2, Exn, CG9674, Rbfox1, tkv, Rala, Reg-5, ph-p, tara, brk, GEFmeso, tacc, CG11145, srp, ITP, E(spl)mbeta-HLH, E2f1, CG12768, CG17834, E(spl)m3-HLH, wrd, CG17544, nrv1, tsh,
pk, CG12828, RpS19b, CG5854, for, wit, Prx6c, Spn, shn, moody, chn, Mob2, jing, Eip75B, kay, CG42788, Gpdh1, CG4267, Mrp4, Aps, GstE12, CG5953, caps, aop, Rtca,
CG4199, rdx, trol, CG3097, fng, CG30456, RanBPM, CG9932, Ptx1, CG11426, Akt, Trl, Muc26B, osa, CG10479, spz, CG9682, CG18404, Gdap2, Dhc98D, CG1894, Spn28B, CAP, CG8180, Ntan1,
dsx, CG9003, Muc30E, CG4733, sgg, zfh2, CG8155, Arf6, KP78b, KP78a, Akap200, lolal, CG1090, ro, T48, Plp, Or71a, mub, ps, IP3K1, grn, betaTub60D, CG6006, Mettl3, KrT95D,
CG10365, Rac2, dnc, mthl5, zormin, Poxm, Ten-m, bun, Pdp1, His4:CG33909, His4:CG33905, His4:CG33903, His4:CG33901, His4:CG33889, His4:CG33887, His4:CG33885, His4:CG33883, His4:CG31611, His3:CG33866, His3:CG33863, His3:CG33860, His3:CG33857, His3:CG33854, His3:CG33851, His3:CG33848,
His3:CG33845, His3:CG33842, His3:CG33839, His3:CG33836, His3:CG33833, His3:CG33815, His3:CG33812, His3:CG33809, His3:CG33806, His3:CG33803, His3:CG31613, rho, Treh, caup, His3:CG33830, His3:CG33827, His3:CG33824, His3:CG33821, His3:CG33818, PpN58A, Fili, kuz, B4, Rgk1, en,
sty, mam, CG13907, Mes2, E(spl)mdelta-HLH, CG43116, scyl, L, ftz-f1, His2B:CG33904, His2B:CG33898, His2B:CG33896, His2B:CG33894, His2B:CG33892, His2B:CG33890, His2B:CG33868, ced-6, Hr3, CG46321, CG13506, wg, pnt, CG32486, Eip93F, lbe,
Hex-A, Sox100B, GstS1, yuri, CG34347, rau, Rgl, so, Ssdp, CG7985, cora, dbr, Fatp3, Tdg, Pur-alpha, Dsp1, CG9921, CheB38c, CG9331, Vti1b, Vha100-2, Or88a, CG12402, Adss, EcR,
CG3939, Ten-a, CG42336, Ubi-p63E, otp, PAN3, trx, Tsp42Ee, Tsp42Ed, ph-d, Syp, CG33463, Sfp26Ad, olf186-M, htl, AGO2, aos, Pgk, Bacc, aralar1, mtd, Su(z)2, l(3)neo38, daw, Men,
how, His2A:CG33829, His2A:CG33826, His2A:CG33823, His2A:CG33820, His2A:CG33817, His2A:CG33814, His2A:CG33808, His2A:CG31618, CrebA, CG32369, CG8306, Alh, CG34305, CG14642, Toll-7, wdp, Mnt, numb, Ptpmeg, CG17646, nub, chrb, His2B:CG33910, His2B:CG33908,
His2B:CG33906, His2B:CG33902, His2B:CG33900, His2B:CG33888, His2B:CG33886, His2B:CG33884, His2B:CG33880, His2B:CG33878, His2B:CG33870, His2B:CG17949, Pino, His2A:CG33865, His2A:CG33862, His2A:CG33850, His2A:CG33847, His2A:CG33844, His2A:CG33841, His2A:CG33838, His2A:CG33835, His2A:CG33832, pum, CG6329, CG43389, Lac, Galphai,
Atg1, by, InR, LanB2, cpo, Larp4B, zfh1, Doc3, skd, CG42697, COX7AL2, BNIP3, br, Mct1, CG14053, Mef2, Eip78C, gukh, Cph, 14-3-3zeta, Nadk1a, CG5151, CG18135, Adk3, His4:CG33869,
TER94, Wdr62, GABA-B-R3, klhl10, Dgk, N, Vha16-1, Rbp6, comm2, CG31223, His4:CG33881, His4:CG33879, His4:CG33877, crp, sns, Svil, crol, Socs36E, CG33453, Abl, jvl, CG11899, mld, Pkn, Oatp74D,
CG33144, CG9663, His2A:CG33859, His2A:CG33856, His2A:CG33853, Vsx2, edin, lbl, Sin3A, Men-b, FER, CG6051, chic, Moe, cad, Sesn, E5, CG46429, His2B:CG33876, His2B:CG33874, His2B:CG33872, Vha55, Snx3, bin3, His4:CG33899,
His4:CG33897, His4:CG33895, His4:CG33893, His4:CG33891, CG3408, SNF4Agamma, sbb, Nedd4, CG32407, PXo, Msp300, sd, ckn, Psc, Optix, LysD, Jon99Cii, erm, Cdep, tai, comm, Dr, ebd1, CG3788, mirr,
mlt, pes, Fmo-2, wnd, IntS6, His4:CG33907, Rtel1, CG32182, Eip63E, pnr, ec, PGRP-LA, CG1092, Snoo, Fkbp14, CG46395, CG5758, bbg, Pdk1, Con, CG31637, HmgD, CG12896, CG11629, mid,
Gyc76C, CG42637, CG17571, Best1, MP1, EMC2B, CG13893, Btk, opa, Jupiter, PH4alphaEFB, hid, stwl, Glut4EF, CG3919, Sox14, CG6656, CG46385, CG6333, nero, RhoGAP18B, CG1910, Apoltp, svp, tou,
mwh, UbcE2H, LysB, Hsp70Bb, Hexo2, Der-1, par-1, brat, alt, CG7655, Tsp96F, kek1, CG10433, eff, CG10011, His4:CG33875, His4:CG33873, His4:CG33871, CG30377, Reph, IP3K2, CG1764, ctrip, cindr, sqz,
hng3, pnut, mfr, Tsp66E, CG12730, mor, Hel89B, Non2, Mrtf, hth, klar, Hph, ey, dally, ara, Dscam1, Diap1, Elp6, MFS14, Dic1, CG17681, Pcyt1, Kal1, CG32313, inv,
Mhcl, lmgB, lmgA, RnpS1, RhoGAP92B, CHKov1, scb, Hsp23, CG42507, Ppcs, Ip6k, Cka, gem, Dif, CG46319, prage, pkaap, Adar, Adgf-A2, CG3164, twi, Sgs1, Lk6, Cerk, Sema2b,
CG7737, Atet, drongo, CG7029, l(3)05822, Dlc90F, Pgant9, clu, alpha-Est1, CG8468, PH4alphaSG2, Jon99Fi, ena, corto, pyd, wech, Snx27, CG8034, CG9171, CG6163, Orai, CG42524, CG14253, tmod, fwd,
kibra, dos, RpL8, BTBD9, Atg8a, Sox102F, miple2, eIF4E1, RpL26, Dll, Pak, sm, cno, Trp1, Nuak, RpL30, Naglu, gish, wkd, emc, RpS28a, Mgat2, Axn, olf413, blow,
bip1, Vsx1, Cyt-c-d, CG31808, PGRP-SD, CG32373, dpr20, Fhos, Fer2LCH, Fer1HCH, nkd, Strica, Tsp42Ea, SCAP, CG30159, CG13631, Thor, Oat, CG31445, egr, Hsp70Bc, Cbl, Aldh, twz, NimC4,
Hsp70Bbb, spd-2, Spn43Aa, Gsc, Apl, Uba1, Tret1-1, foxo, Nost, Cad96Ca, CG6287, CG13654, CG13204, disco-r, bnl, ago, tamo, BORCS6, Ptp61F, CG9743, Polr1E, 312, Pax, soti, fry,
Scm, CG16717, Prps, Lim1, C15, Jon99Ciii, cwo, Edc3, Shrm, cv-2, blot, CrebB, Rh5, larp, RpL7-like, JhI-21, Duox, CG34164, Rnf146, eRF1, Scr, NK7.1, tj, CG7394, mib1,
kat80, Prosalpha4, tna, CG7650, CG6126, CG5757, CG5098, CG31287, Amun, side-IV, Gale, CHES-1-like, nemy, CG9175, CG4822, mRpL53, CG33155, AGO1, l(3)L1231, Veneno, CG7963, kn, ems, disco, btd,
VhaSFD, CG14450, CG11367, Tab2, LanB1, mol, CG2224, CDase, Raf, Fmr1, CG7231, mtgo, RhoGAP71E, CG7656, Mapmodulin, eIF2Bepsilon, Ocrl, CG6293, bi, Fife, CG6785, CG6770, M7BP, whd, CG2924,
zf30C, trbl, Ppa, Klp98A, ImpL2, HmgZ, cnc, CG46460, Top1, Naprt, Myd88, Irk1, CG46310, px, mamo, spi, Sf3a1, Irc, CG9815, sug, ecd, CG13806, rgn, raw, arm,
Rho1, alph, Sfxn1-3, CG31041, NFAT, Mnr, trc, Ssk, Fip1, Drat, CG7530, CG32221, Cyp6a17, eIF3f1, Meltrin, smp-30, CG43736, CG14434, Phs, atos, CG34228, CG2003, Srp54k, Gen, CG6044,
Ctps, CG45071, CG11964, nclb, CG30016, CG30015, CG46306, CG13004, pico, TP53INP, CG15019, CG14629, CG10543, Sarm, CG33474, CG31145, CG11825, Tm1, Vha68-2, CG46467, fax, egl, CG15283, CG13560, mrj,
coro, Xrp1, smid, Unc-115a, SMSr, CG8036, CG1628, shd, fbp, sprt, mys, fs(1)h, CG6073, CG34130, rhea, CG12093, Atg2, Mondo, MEP-1, CtBP, CG43338, vg, CG10949, Arpc2, SCaMC,
CG46304, pbl, alpha-Est10, MESK2, CG8414, CG8281, CG13252, stx, spin, ras, nanos, CG11779, Lrch, CLIP-190, tup, ss, His2B:CG33882, Esyt2, Cftr, robo2, cact, Mpcp2, MESR6, CG43246, edl,
RhoGAP16F, dac, SsRbeta, Pgm1, Myo31DF, CG6094, CG3407, CG31523, brwl, Vta1, CG7970, crc, Hsp70Ab, Hsp70Aa, egh, Tasp1, CG14478, wb, glec, cib, SppL, Slc45-1, Sik3, Dpit47, CG1142,
Adf1, Src42A, Pp2B-14D, mts, Sar1, Rack1, Mcr, Bsg, sick, galectin, rgr, Lnpk, CG13931, RpS2, Spn27A, RhoL, CG34310, Zasp52, Hacd1, Fas2, Cul5, Bicra, nmo, Pop4, La,
Cypl, drpr, RpS7, sba, drm, CdGAPr, CG10466, CG2865, mspo, klu, eEF1beta, dlp, RecQ5, CG6426, gsb-n, Srrm234, RapGAP1, FucTA, CG7974, CG15543, lilli, eg, NTPase, Mo25, cnn,
Golgin97, amon, Piezo, Mad, CG12078, Acbp1, sr, r-l, Myc, Ir48b, CG42493, sau, MRP, CG15387, eEF1alpha1, Cdc14, Ets21C, jigr1, HipHop, CG14073, CG11883, Psa, Cpr35B, red, Sema5c,
CG9776, salm, pros, Hr39, CG31626, CG11999, CG1161, Ppm1, LanA, Mmp1, Gyg, Pex11c, a, Pde11, CG33725, CG10663, unc-4, slp2, rols, kon, H15, Dfd, DIP-epsilon, CG3091, CG13982,
milt, magu, Pepck1, DCP2, CG45087, Cipc, csw, CG14662, Gdh, CG3548, CG33791, CG18170, CG12104, ATPsynF, Ser, Pvf1, Abd-B, bab1, ast, Tre1, S, Mtk, CG13912, PIG-M, NC2alpha
